# cellular response to hydroxyurea

Organism: Gallus gallus
Source: Gene Ontology annotations
Aspect: biological process
Evidence codes: IEA electronic annotation; ISS sequence or structural similarity

Any process that results in a change in state or activity of a cell (in terms of movement, secretion, enzyme production, gene expression, etc.) as a result of a hydroxyurea stimulus.

Genes annotated directly (1):
- RTFDC1 (replication termination factor 2 domain containing 1): involved in, IEA; ISS

Genes annotated directly: involved in, IEA (5):
BLM, ATRX, TIMELESS, DDI2, DDX11

Identifier: GO:0072711
Synonyms: cellular response to HU
Parent terms: is a response to hydroxyurea; is a cellular response to nitrogen compound
